wnt3a
Homo sapiens, Harmonizome dataset GeneRIF Biological Term Annotations

wingless-type MMTV integration site family, member 3A. The WNT gene family consists of structurally related genes which encode secreted signaling proteins. These proteins have been implicated in oncogenesis and in several developmental processes, including regulation of cell fate and patterning during embryogenesis. This gene is a member of the WNT gene family. It encodes a protein which shows 96% amino acid identity to mouse Wnt3A protein, and 84% to human WNT3 protein, another WNT gene product. This gene is clustered with WNT14 gene, another family member, in chromosome 1q42 region. [provided by RefSeq, Jul 2008] (NCBI Entrez Gene Database, 89780)

Set type: biological term
Association: gene-biological term associations from literature-supported statements describing functions of genes
Measurement: association by literature curation

Genes (52):
AKT1, ARHGEF18, BGN, BMP2, BMP4, BMP6, CHST11, COL18A1, CPE, CSNK1E, CTNNB1, DPAGT1, DVL1, DVL2, DVL3, ENAH, ERBB3, ESR1, ESR2, FZD1, FZD8, GLUL, GSK3B, HES5, ILK,
INHBA, JUP, LRP5, LRP6, MAPK8, MMP2, NANOG, NEWENTRY, PDGFRB, PTGER2, RAC1, ROR2, RSPO1, SFRP1, SMAD1, SOST, SOX4, TGFBR2, TNFSF10, VAV2, WIF1, WNT1, WNT10B, WNT3, WNT3A,
WNT5A, WNT9A
